Disease: Autosomal Dominant Osteopetrosis 3
Species: Homo sapiens
Database: Rat Genome Database disease ontology annotations
Description: A disease characterized by phenotypic variability: some patients have typical features of osteopetrosis, including fractures after minor trauma, early tooth loss, anemia, hepatosplenomegaly, and a generalized increase in bone mineral density, whereas other patients exhibit localized osteosclerosis and generalized osteopenia.
Identifier: DOID:9009253
Synonyms: OPTA3; OSTEOPETROSIS, AUTOSOMAL DOMINANT 3
Parent terms: is a osteopetrosis
Evidence codes: IAGP association of genotype and phenotype

Genes annotated directly (1):
- PLEKHM1 (pleckstrin homology and RUN domain containing M1): IAGP from ClinVar; IAGP from OMIM; IAGP from ClinVar PMID:25741868
